platelet-activating factor acetyltransferase activity
Macaca mulatta, Gene Ontology annotations

Catalysis of the reaction: 1-radyl-2-acyl-sn-glycero-3-phospholipid + 1-alkyl-2-acetyl-sn-glycero-3-phosphocholine = 1-alkyl-2-lyso-sn-glycero-3-phosphocholine + 1-radyl-2-acetyl-sn-glycero-3-phospholipid.

Identifier: GO:0047179
Synonyms: PAF acetyltransferase activity
Parent terms: is a acetyltransferase activity
Aspect: molecular function
Evidence codes: IBA biological aspect of ancestor; IEA electronic annotation

Genes annotated directly (4):
- F6TCP3: enables, IBA
- LCAT (lecithin-cholesterol acyltransferase): enables, IEA
- PAFAH1B2 (platelet activating factor acetylhydrolase 1b catalytic subunit 2): enables, IBA
- PAFAH1B3 (platelet activating factor acetylhydrolase 1b catalytic subunit 3): enables, IBA
